# error-free postreplication DNA repair

Organism: Rattus norvegicus
Source: Gene Ontology annotations
Aspect: biological process
Evidence codes: ISO sequence orthology

The conversion of DNA-damage induced single-stranded gaps into large molecular weight DNA via processes such as template switching, which does not remove the replication-blocking lesions but does not increase the endogenous mutation rate.

Genes annotated directly (3):
- Ube2v1 (ubiquitin conjugating enzyme E2 V1): acts upstream of or within, ISO
- Ube2v2 (ubiquitin conjugating enzyme E2 V2): acts upstream of or within, ISO
- Ube2v1l1 (ubiquitin conjugating enzyme E2 V1 like 1): acts upstream of or within, ISO

Identifier: GO:0042275
Synonyms: error-free PRR
Parent terms: is a DNA damage tolerance
